male infertility
Homo sapiens, Rat Genome Database disease ontology annotations

The inability of the male to effect FERTILIZATION of an OVUM after a specified period of unprotected intercourse. Male sterility is permanent infertility.

Identifier: DOID:12336
Synonyms: male sterility; male sub-fertility; male subfertility
Parent terms: is a male reproductive system disease; is a infertility
Child terms with annotated genes: Sertoli cell-only syndrome (4); visceral heterotaxy 9 (1); visceral heterotaxy 10 (1); visceral heterotaxy 11 (1); spermatogenic failure (199); azoospermia (64); oligospermia (53); Asthenozoospermia (26); Teratozoospermia (25); Deafness-Infertility Syndrome (2)
Evidence codes: EXP inferred from experiment; IAGP association of genotype and phenotype; IDA direct assay; IEP expression pattern; ISO sequence orthology; ISS sequence or structural similarity

Genes annotated directly (83):
- LHCGR (luteinizing hormone/choriogonadotropin receptor): EXP from CTD PMID:20164437
- CNOT7 (CCR4-NOT transcription complex subunit 7): ISO PMID:22785219
- ENO4 (enolase 4): EXP from CTD PMID:23446454
- RANBP2 (RAN binding protein 2): ISO PMID:21310149
- PON1 (paraoxonase 1): EXP from CTD PMID:21561808
- CST8 (cystatin 8): EXP from CTD PMID:20811015
- CYP17A1 (cytochrome P450 family 17 subfamily A member 1): EXP from CTD PMID:15890676
- NANOS2 (nanos C2HC-type zinc finger 2): EXP from CTD PMID:22190708
- TDRD12 (tudor domain containing 12): IAGP from ClinVar; IAGP from ClinVar PMID:25741868
- RPGR (retinitis pigmentosa GTPase regulator): ISO PMID:18579752
- FKBP6 (FKBP prolyl isomerase family member 6 (inactive)): ISO PMID:12764197
- MDM2 (MDM2 proto-oncogene): EXP from CTD PMID:22773013
- LDHC (lactate dehydrogenase C): EXP from CTD PMID:21565994
- AURKC (aurora kinase C): EXP from CTD PMID:17435757
- TSC22D3 (TSC22 domain family member 3): EXP from CTD PMID:22556341
- XRCC1 (X-ray repair cross complementing 1): EXP from CTD PMID:30998386
- CAPZA3 (capping actin protein of muscle Z-line subunit alpha 3): IEP PMID:27114798; ISO PMID:19341723
- STX2 (syntaxin 2): EXP from CTD PMID:18277055
- LHB (luteinizing hormone subunit beta): EXP from CTD PMID:10739843
- NXT2 (nuclear transport factor 2 like export factor 2): IAGP from ClinVar; IAGP from ClinVar PMID:25741868
- GNAT3 (G protein subunit alpha transducin 3): EXP from CTD PMID:23818598
- POLG (DNA polymerase gamma, catalytic subunit): EXP from CTD PMID:17923349
- CFTR (CF transmembrane conductance regulator): EXP from CTD PMID:17823699
- DROSHA (drosha ribonuclease III): EXP from CTD PMID:22381205
- AHR (aryl hydrocarbon receptor): EXP from CTD PMID:21613234
- SMAD1 (SMAD family member 1): ISO PMID:15704675
- TDRD7 (tudor domain containing 7): EXP from CTD PMID:21436445
- CCDC40 (coiled-coil domain 40 molecular ruler complex subunit): IAGP from ClinVar; IAGP from ClinVar PMID:24033266
- CBL (Cbl proto-oncogene): EXP from CTD PMID:16301331
- HORMAD1 (HORMA domain containing 1): IAGP from ClinVar PMID:25741868
- SOD2 (superoxide dismutase 2): EXP from CTD PMID:22206979
- NR5A1 (nuclear receptor subfamily 5 group A member 1): EXP from CTD PMID:20887963; IAGP from ClinVar; IAGP from ClinVar PMID:25741868
- SOS2 (SOS Ras/Rho guanine nucleotide exchange factor 2): IAGP from ClinVar PMID:29493581
- NSUN7 (NOP2/Sun RNA methyltransferase family member 7): EXP from CTD PMID:17442852
- KIT (KIT proto-oncogene, receptor tyrosine kinase): ISO PMID:12932303
- ELOVL2 (ELOVL fatty acid elongase 2): EXP from CTD PMID:21106902
- SOS1 (SOS Ras/Rac guanine nucleotide exchange factor 1): IAGP from ClinVar PMID:12628188
- HOXD13 (homeobox D13): IAGP from ClinVar PMID:22233338
- MTHFR (methylenetetrahydrofolate reductase): EXP from CTD PMID:16861746 | susceptibility, IAGP PMID:16247718
- FSHB (follicle stimulating hormone subunit beta): EXP from CTD PMID:387166
- KIF7 (kinesin family member 7): IAGP from ClinVar PMID:25741868
- CAMK4 (calcium/calmodulin dependent protein kinase IV): ISO PMID:10932193
- IPO7 (importin 7): IAGP from ClinVar PMID:31690835
- OGG1 (8-oxoguanine DNA glycosylase): EXP from CTD PMID:23376476
- HOXD11 (homeobox D11): EXP from CTD PMID:7925020
- MTRR (5-methyltetrahydrofolate-homocysteine methyltransferase reductase): EXP from CTD PMID:16861746
- BAX (BCL2 associated X, apoptosis regulator): EXP from CTD PMID:24723216; ISO PMID:7569956
- TAS1R3 (taste 1 receptor member 3): EXP from CTD PMID:23818598
- CDC14A (cell division cycle 14A): EXP from CTD PMID:29293958
- ESR1 (estrogen receptor 1): EXP from CTD PMID:20833731
- TXNDC8 (thioredoxin domain containing 8): IEP PMID:15181017
- RNF114 (ring finger protein 114): IEP PMID:12621547
- NXF3 (nuclear RNA export factor 3): IAGP from ClinVar PMID:25741868
- GPX4 (glutathione peroxidase 4): EXP from CTD PMID:19417079
- SHOC1 (shortage in chiasmata 1): IAGP from ClinVar PMID:25741868
- DNAAF4 (dynein axonemal assembly factor 4): EXP from CTD PMID:23872636
- ACE (angiotensin I converting enzyme): EXP from CTD PMID:12075344
- NR1H4 (nuclear receptor subfamily 1 group H member 4): EXP from CTD PMID:30245210
- RAD23B (RAD23 nucleotide excision repair protein B): EXP from CTD PMID:11809813
- ACTL7A (actin like 7A): IDA PMID:26957350
- FAS (Fas cell surface death receptor): ISO PMID:23441449
- TEX11 (testis expressed 11): IAGP from ClinVar PMID:25741868
- CYP1A1 (cytochrome P450 family 1 subfamily A member 1): EXP from CTD PMID:19303595
- MCMDC2 (minichromosome maintenance domain containing 2): IAGP from ClinVar PMID:25741868
- ADAMTS16 (ADAM metallopeptidase with thrombospondin type 1 motif 16): ISO PMID:24983376; ISO PMID:32037220
- SLC6A14 (solute carrier family 6 member 14): IAGP PMID:25937799
- DNAH11 (dynein axonemal heavy chain 11): IAGP from ClinVar; IAGP from ClinVar PMID:22184204
- NOS3 (nitric oxide synthase 3): EXP from CTD PMID:25517965
- BCL2 (BCL2 apoptosis regulator): EXP from CTD PMID:24723216
- CFAP65 (cilia and flagella associated protein 65): IAGP from ClinVar PMID:25741868
- ENO1 (enolase 1): EXP from CTD PMID:27460355
- C1orf146 (chromosome 1 open reading frame 146): IAGP from ClinVar PMID:25741868
- AKAP4 (A-kinase anchoring protein 4): ISO PMID:12167408
- M1AP (meiosis 1 associated protein): IAGP from ClinVar PMID:25741868
- ALDH2 (aldehyde dehydrogenase 2 family member): EXP from CTD PMID:24448831
- FOXK2 (forkhead box K2): EXP from CTD PMID:32522586
- MTR (5-methyltetrahydrofolate-homocysteine methyltransferase): EXP from CTD PMID:16861746
- KMT2D (lysine methyltransferase 2D): EXP from CTD PMID:19348672
- TP53 (tumor protein p53): EXP from CTD PMID:22773013
- GPX3 (glutathione peroxidase 3): treatment, ISO PMID:37260555
- GNRH1 (gonadotropin releasing hormone 1): EXP from CTD PMID:20063086
- AR (androgen receptor): EXP from CTD PMID:12220434; IAGP from ClinVar; IAGP from ClinVar PMID:10946887; 4 more
- SELENOP (selenoprotein P): EXP from CTD PMID:17961124

Genes annotated directly: IAGP from ClinVar (23):
AMELY AXDND1 CATSPER2 CATSPERB DDX4 DMRT1 DNAH10 GALNTL5 GPAT2 HIPK4 KLK14 MAEL MOV10L1 PIWIL1 PIWIL2 PLD6 PNLDC1 SOX30 SYCP3 TDRD1 TDRD6 TDRD9 ZMYND15

Genes annotated directly: ISS from MouseDO (10):
DNAAF5 CABYR CCDC146 CSNK2A2 SPATA16 DRC5 CFAP47 ARL2BP BSCL2 CFAP57

Further genes annotated to more specific terms (230):
RBBP7, CHD7, SPACA1, MEIOB, CLDN2, MAST4, SEPTIN4, ATG4D, DPY19L2, CCDC159, SPOCD1, CCDC62, KCNQ1, OTX2, DNAH7, TAF7L, LZTR1, ASZ1, C14orf39, FANCM, YTHDC2, CFAP206, BCORL1, WDR19, TSGA10,
MAP2K1, GSTT1, FGF8, TERT, ARMC12, LEO1, SYCE1, NECTIN3, CFAP45, HNRNPL, CGA, XRCC2, GGN, ADGRG2, PMFBP1, DICER1, TBC1D25, FSIP2, TERB1, KDM5D, DMC1, CFAP43, CATSPER1, NF1, SLC26A8,
STK33, CFAP61, GTF2H1, BCKDK, FOXP3, DRC1, SACK1F, ESX1, TCFL5, AGFG1, SPEF2, KLB, SCARF2, CCDC34, CDY2A, DNAH6, MSH4, TPCN1, NR0B1, DNALI1, HSD17B10, PPP4C, HSP90B1, PPP2R3C, ZPBP,
SOHLH1, EPAS1, DCAF12L1, CFAP52, LRRC23, GATA4, BRWD1, SPRTN, CFAP91, REC8, AK9, PROKR2, RAD21L1, POC1B, SEPTIN12, AKAP3, MRAS, TEX14, PLAU, TDRKH, BNC1, GCNA, KLHL10, DNAH8, ACR,
PDCL2, ANK2, ROS1, MSH6, PIWIL4, NANOS1, PRY, FBN1, DAZ2, STK36, ARMC2, TERB2, MAD2L2, CUL4B, STRC, PGK1, FBXO43, CFAP44, TEX15, TUBB3, TCF12, TP63, DNAH12, HENMT1, PTPN11,
MIR506, DDX3Y, KASH5, CCDC188, REDIC1, HSFY1, AK7, CATSPERT, CDY1, CEP112, CNTROB, CYLC1, GOPC, ATG5, SYCP2, CFAP221, DNAH17, NECTIN2, BRDT, PDHA2, KIF3B, VCY, NSMF, SPATA22, HUWE1,
ACTL9, DYRK1A, DYNLT2B, ATRX, BPY2, GLUD2, MSH5, DHX37, DNAH3, DNHD1, ZSWIM7, CCIN, SSX1, CFAP58, TRIM71, KCNU1, LMNA, TOP6BL, CCDC157, CFAP70, BCL2L2, PROK2, DNAH1, PLCZ1, RPL10L,
SCNN1A, CATIP, WT1, CFAP251, SPATA20, RPS4Y2, MNS1, NUP210L, CFAP69, TGIF2LY, CFAP54, USP9Y, DZIP1, DAZ1, TEKT3, RBM5, MYBPC3, XKRY, STAG3, TNNI3, KLHL33, NLRP14, TTC29, RNF212, IQCN,
BRCA2, TTC21A, MDC1, DAZL, USP26, CT55, DAZ3, SPO11, PIWIL3, DNAH2, MLX, SPAG17, NUPR1, SPINK2, ALB, PRY2, SRSF6, CEP19, MEI1, IFT74, SUN5, QRICH2, HFM1, MLH3, CDK16,
DDX25, RAD51AP2, RBMY1A1, ERCC1, TAF4B
